# adenosine metabolic process

Organism: Gallus gallus
Source: Gene Ontology annotations
Aspect: biological process
Evidence codes: IBA biological aspect of ancestor; IEA electronic annotation

The chemical reactions and pathways involving adenosine, adenine riboside, a ribonucleoside found widely distributed in cells of every type as the free nucleoside and in combination in nucleic acids and various nucleoside coenzymes.

Genes annotated directly (5):
- ADA (adenosine deaminase): involved in, IEA
- BLOC1S6 (biogenesis of lysosomal organelles complex 1 subunit 6): involved in, IEA
- LOC770392 (cytosolic 5'-nucleotidase 1A-like): involved in, IBA
- NT5C1A (5'-nucleotidase, cytosolic IA): involved in, IBA
- NT5C1B (5'-nucleotidase, cytosolic IB): involved in, IBA

Further genes annotated to more specific terms (2):
ADAL CECR1

Identifier: GO:0046085
Synonyms: adenosine metabolism
Parent terms: is a purine ribonucleoside metabolic process
Child terms with annotated genes: adenosine catabolic process (3)
